Organism: Rattus norvegicus
Source: Gene Ontology annotations
Aspect: biological process
Evidence codes: IEA electronic annotation; ISO sequence orthology

Genes annotated directly (2):
- Nkd2 (NKD inhibitor of WNT signaling pathway 2): involved in, IEA; ISO
- Rab8a (RAB8A, member RAS oncogene family): involved in, IEA; ISO

GO term: Golgi vesicle fusion to target membrane
The joining of the lipid bilayer membrane around a Golgi transport vesicle to the target lipid bilayer membrane.
Identifier: GO:0048210
Synonyms: Golgi-derived vesicle fusion to target membrane
Parent terms: is a vesicle fusion; part of Golgi vesicle transport
